Organism: Rattus norvegicus
Source: miEAA, GO Annotations indirect mature

microRNAs (1):
- rno-miR-101a-3p

microRNA set: renal vesicle induction (GO:0072034)
